cellular response to exogenous dsRNA
Xenopus tropicalis, Gene Ontology annotations

Any process that results in a change in state or activity of a cell (in terms of movement, secretion, enzyme production, gene expression, etc.) as a result of an exogenous double-stranded RNA stimulus.

Identifier: GO:0071360
Synonyms: cellular response to exogenous double-stranded RNA
Parent terms: is a response to exogenous dsRNA; is a cellular response to dsRNA
Aspect: biological process
Evidence codes: IBA biological aspect of ancestor

Genes annotated directly (1):
- cgas (cyclic GMP-AMP synthase): involved in, IBA
